cellular response to hypoxia
Xenopus laevis, Gene Ontology annotations

Any process that results in a change in state or activity of a cell (in terms of movement, secretion, enzyme production, gene expression, etc.) as a result of a stimulus indicating lowered oxygen tension. Hypoxia, defined as a decline in O2 levels below normoxic levels of 20.8 - 20.95%, results in metabolic adaptation at both the cellular and organismal level.

Identifier: GO:0071456
Synonyms: cellular response to hypoxic stress; cellular response to lowered oxygen tension
Parent terms: is a response to hypoxia; is a cellular response to stress; is a cellular response to decreased oxygen levels
Aspect: biological process
Evidence codes: ISS sequence or structural similarity

Genes annotated directly (2):
- cpeb1.S (cytoplasmic polyadenylation element binding protein 1 S homeolog): acts upstream of or within, ISS
- cpeb1.L (cytoplasmic polyadenylation element binding protein 1 L homeolog): acts upstream of or within, ISS
